Cep120
Mus musculus, miEAA, miRTarBase mature

microRNAs (7):
mmu-let-7b-5p, mmu-miR-19b-3p, mmu-miR-223-3p, mmu-miR-24-3p, mmu-miR-301b-3p, mmu-miR-340-5p, mmu-miR-758-3p
